normal sulfite reductase activity
Schizosaccharomyces pombe, PomBase single-locus phenotype annotations

A molecular function phenotype in which the observed rate of sulfite reductase activity is normal (i.e. indistinguishable from wild type).

Identifier: FYPO:0004132
Synonyms: normal sulphite reductase activity
Parent terms: is a normal catalytic activity

Genes whose perturbation gives this phenotype (1):
- grx2 (glutaredoxin Grx2): grx2delta (deletion, Enzyme assay data) PMID:20085751
